Organism: Mus musculus
Source: MSigDB 2026.2.Mm, Mammalian Phenotype Ontology

Members (6):
Gpr61, C2cd5, Acsl6, Hsd17b13, Selenov, Acot12

Gene set: MP_INCREASED_LIPOGENESIS
any anomaly in the chemical reactions and pathways resulting in the formation of lipids that results in increased formation of lipids
Exact source: MP:0020867
